Organism: Xenopus tropicalis
Source: Alliance of Genome Resources disease annotations
Evidence codes: IEA electronic annotation

Associated genes (13):
- atp5po (ATP synthase peripheral stalk subunit OSCP): implicated via orthology, IEA based on ATP5 (Sce)
- cox10 (cytochrome c oxidase assembly factor heme A:farnesyltransferase COX10): implicated via orthology, IEA based on COX10 (Sce)
- cox15 (cytochrome c oxidase assembly homolog COX15): implicated via orthology, IEA based on COX15 (Hsa)
- lipt1 (lipoyltransferase 1): implicated via orthology, IEA based on AIM22 (Sce), LIPT1 (Hsa)
- lrpprc (leucine rich pentatricopeptide repeat containing): implicated via orthology, IEA based on LRPPRC (Hsa), Lrpprc2 (Dme)
- ndufs2 (NADH:ubiquinone oxidoreductase core subunit S2): implicated via orthology, IEA based on NDUFS2 (Hsa)
- ndufs4 (NADH:ubiquinone oxidoreductase subunit S4): implicated via orthology, IEA based on NDUFS4 (Hsa), Ndufs4 (Mmu)
- ndufs8 (NADH:ubiquinone oxidoreductase core subunit S8): implicated via orthology, IEA based on ND-23 (Dme)
- parl (presenilin associated, rhomboid-like): implicated via orthology, IEA based on Parl (Mmu)
- sdha (succinate dehydrogenase complex subunit A, flavoprotein (Fp)): implicated via orthology, IEA based on SDH1 (Sce), SDHA (Hsa)
- sdhc (succinate dehydrogenase complex subunit C): implicated via orthology, IEA based on Sdhc (Mmu)
- sod2 (superoxide dismutase 2): implicated via orthology, IEA based on Sod2 (Mmu)
- surf1 (SURF1, cytochrome c oxidase assembly factor): implicated via orthology, IEA based on SHY1 (Sce), SURF1 (Hsa), Surf1 (Dme), Surf1 (Mmu)

Further genes annotated to more specific terms (2):
- echs1 (enoyl-CoA hydratase, short chain, 1, mitochondrial)
- serac1 (serine active site containing 1)

Disease: Leigh disease
A cytochrome-c oxidase deficiency disease characterized by progressive loss of mental and movement abilities. Symptoms usually begin between ages of three months and two years and include loss of appetite, vomiting, irritability and seizure activity.
Identifier: DOID:3652
Synonyms: infantile Leigh disease; infantile necrotizing encephalomyelopathy; infantile subacute necrotizing encephalopathy; juvenile Leigh disease; juvenile subacute necrotizing encephalomyelopathy; juvenile subacute necrotizing encephalopathy
Parent terms: is a cytochrome-c oxidase deficiency disease; is a Pyruvate Metabolism, Inborn Errors; is a Metabolic Brain Diseases, Inborn
Child terms with annotated genes: mitochondrial short-chain enoyl-CoA hydratase 1 deficiency (1); 3-methylglutaconic aciduria with deafness, encephalopathy, and Leigh-like syndrome (1); French Canadian Leigh disease (1)
